Organism: Homo sapiens
Source: Enrichr library Rummagene signatures
Set type: gene sets mined from supplementary tables of open-access papers
Resource: https://rummagene.com/

Labelled up (564):
RPS6KA3, UNK, ANKZF1, KDM1A, BIN1, RUBCN, MAPK13, CLTC, TRAPPC12, MARF1, MAP3K21, PDZD8, LGALS1, CFAP97, LARP1, KLC2, SRRM1, MAPT, RPGR, MVD, ABR, DYNC1H1, MAP4K5, OGFR, EPS15,
FASN, MAP3K20, PDLIM2, RAD54L2, STK10, FLII, GAPDH, ATG9A, SH3BP4, SYNJ1, RSBN1, ACSS2, BRF1, HAUS6, PIK3C2A, LUC7L2, SH3BP1, DFFA, GSK3B, RALGPS2, USP15, RPL15, ERF, TBC1D10B, PKP3,
WDTC1, INPP5F, RPS13, NEURL4, RPL3, AKT1S1, MTMR12, NAA30, ARHGAP4, MACIR, SH3BP5L, CDKN1C, RIC1, URI1, NAPRT, PSMF1, TALDO1, CEP112, PLPBP, HSP90B2P, HSP90B1, ARHGAP35, GMIP, DIP2B, CIC,
EEF2K, SCRN2, WDR77, AAK1, ZFPM1, HMGCS1, BRSK1, USP8, RPS10, ARHGEF11, MAP2K2, ARFIP1, RBL2, FGD1, HSPH1, MAP4, CEP43, RAPGEF1, CLNS1A, PPP1R3D, SP4, PCYT1A, BRSK2, SMCR8, CDK17,
EME1, PHC2, RAF1, TBC1D1, TKT, DDX41, SZRD1, SOS1, MOCS3, FAM117B, SEMA4B, RICTOR, KATNIP, HNF1B, USP6NL, ZNF318, RELCH, PLEKHG3, CKB, TBC1D9B, ISCU, RABEP1, XRCC5, DYNC1LI1, PSMA2,
BICD2, MARCKS, CBARP, PPHLN1, ARHGEF16, CDCA2, RPL34, RNF10, PAICS, MDC1, RNF113A, APBB2, MAP1S, CARMIL1, PSRC1, YRDC, AKT1, MTMR6, HSPD1, MAP1A, NT5C, ZYX, ANKRD17, SRRM2, SLC7A6OS,
WDHD1, ANLN, PGRMC2, GAS2L1, DBP, BAIAP2, SKP1, CFL1, SH3PXD2A, CAMSAP3, STEAP1B, VCAN, YAP1, ARL6IP4, RAB12, NOTCH2, BAIAP2L1, REPS1, NOB1, WDCP, PRKD2, CLASP1, AHNAK, EIF4EBP1, TRAFD1,
TUBB, LARP1B, ENO1, NAGK, PABIR2, OSBPL11, FKBP1A, KIFBP, RBMX, ARHGAP29, KIF1C, FNIP1, WARS1, AFAP1L1, CLIP2, PROSER2, MISP, MAP3K1, SSH3, NCKIPSD, CEP170, CIAPIN1, TNIK, ILKAP, IRS1,
PRP4K, PHF10, PIK3C2B, EHBP1L1, RNF169, MARK3, SLK, EIF4G1, PPFIBP1, NAV1, DBNL, NLN, MSH6, AKAP11, CTTN, FAM53C, ATAT1, ARFGEF2, PRDX6, HSH2D, FLNB, NBEAL2, STK39, LATS2, KLC4,
DCP1A, PCBP1, PRDX3, EAF1, GFPT1, ITSN2, SYNCRIP, SLTM, ASPSCR1, MYO9B, VCPIP1, ACACA, TCF12, DCAF10, EPS8, LRCH3, NEDD4L, PRKAR2A, ARHGEF2, ERC1, NHSL1, ARHGAP1, MAP3K2, BRI3BP, LRBA,
USB1, CEP135, MAP3K7, ITGB4, AHNAK2, ALDOA, USP24, EEF1D, UBR4, PABIR1, ADAM19, PHLDB2, RIN1, LMNA, CEP89, DPH7, ALS2, TPI1, KIF1B, PTK2, EFHD2, RNF31, TC2N, UBE2O, DENND4C,
MICALL1, SPAST, CDC42EP3, PTPN3, EIF4ENIF1, ZNF655, ARHGEF17, SENP2, SH3KBP1, GPHN, ITPRID2, CAMSAP2, HECTD4, PPFIA3, TANK, NIBAN2, NHSL3, TANC1, LARP6, SPATS2L, NIPBL, FCHO1, CLASP2, COPA, TPD52,
MICALL2, NFIL3, EEF2, PHF3, VIPAS39, IRS2, PFKP, RPL13, PARP4, ARFGAP1, TJAP1, DLGAP4, OSBP, RBM27, RAPGEF6, PXN, NUCKS1, CCT8, MVP, FOXO3, SRSF6, ZKSCAN1, PLCG1, OXR1, OSBPL10,
EIF2A, GPALPP1, KIF21B, HDAC4, TBC1D25, CTR9, IQSEC2, VAV2, VCL, PABPC3, WNK1, TRIM28, KIF5B, FAF1, EXOC7, PPP1R12A, PTPN21, TBC1D4, ACIN1, TOMM34, CAMSAP1, PHRF1, TRIM47, PDCL, ABI2,
PRAG1, UBA1, ABCF1, RBM7, ARHGAP12, RPS6KA1, PABPC1, STEAP1, TOM1L1, ARHGEF18, TIAM1, DCTPP1, PLEKHO2, LSR, NSFL1C, ARHGAP10, SH2D5, SASH1, BCLAF1, AKAP12, PKN3, LYSMD2, PUM1, NR4A2, MET,
GTF2F1, KLC1, RPS2, DOCK7, PPP2R5D, PKM, MCM7, MARK4, MTUS1, IRF2BPL, CTNND1, GSS, CCDC167, STMN1, SGTA, AKAP13, R3HCC1, PPP6R2, ZFP36, FOXK2, PRRC2C, TMCC3, TRIM7, HNRNPR, MELK,
MAP7, WDR62, ARNT, TANC2, BTF3, RPS8, TRA2A, SSH1, CTPS1, RRBP1, ARHGAP11A, NUMA1, ARHGEF5, RAP1GAP, ZC3HAV1, GIT1, CRYBG3, KDM3B, INTS1, CNOT12, RPL29, WIPF3, SLC4A7, GPRC5A, WASL,
CCT4, BEGAIN, NPM1, ABL1, HJURP, GRB7, SMARCC1, MINK1, MOCOS, MARK2, FAM53B, NAB2, NUAK1, SH2D4A, DLG5, EIF5B, ATG16L1, SHROOM2, CAMKK2, TJP3, SCRIB, SPTBN1, PLEKHA2, FAM117A, YJU2,
AP3D1, PHACTR4, LDLRAP1, CARHSP1, HMGA1, CTU2, LRRFIP1, TRMT1, PPIP5K2, RTKN, CASKIN2, CHORDC1, TRIP10, CARMIL2, SLCO4A1, PLEKHA1, STXBP2, KDM5C, COL19A1, AP1AR, NADK, PPP1R13L, ERRFI1, DOCK9, SLC12A6,
KLHDC4, SNX2, EML4, OSBPL7, NCKAP5L, PGAM4, MAP7D3, EZR, PTPN6, PHKB, CDK16, RYBP, UCKL1, SPECC1, SH2D3C, PFKFB2, CDK18, HMGB1, TTBK2, CRTC3, NDRG2, KIF21A, PTPN12, WDR44, HSPB1,
ACTL6A, SHC1, MEF2D, FHIP1B, CAD, HNRNPUL2, HSF1, PRRC2B, MTCL1, SPR, KANK2, ELK1, NUP93, PARD3, GAPVD1, MAP7D1, PSD3, ATXN2L, NUCLEOLIN, SYBU, PRPSAP2, HTT, ARFGEF3, NFATC1, SKIC2,
POLR1G, DCAF15, PGK1, METTL14, CDCA3, PKN2, ARHGAP32, NDRG1, BAG3, CDC42BPA, FKBP1C, TMCC2, RIPK2, ATP5F1A, ARHGAP23, ABCE1, PLEC, CEP250, PGAM1, PRRC2A, SEC31A, RPS6, KLC3, ARAF, HUWE1,
TBC1D2B, NELFA, NUMB, SNX1, ARHGAP21, OTUD4, TMF1, WWC1, PNPLA2, DENND1A, FCHO2, PAK4, DOCK5, R3HDM1

Gene set: PMC6065387-41598 2018 29837 MOESM5 ESM.xlsx-Class1 Sites Recovery Up-Gene Names
Study: PMC6065387
